Organism: Homo sapiens
Source: Rat Genome Database disease ontology annotations (part 3 of 5)
Evidence codes: HEP high-throughput expression pattern; IAGP association of genotype and phenotype

Genes annotated directly: IAGP from ClinVar, continued:
CMIP, CMKLR2, CMPK1, CMPK2, CMSS1, CMTM4, CMTM6, CMTM7, CMYA5, CNBD2, CNDP2, CNEP1R1, CNFN, CNGB1, CNIH2, CNIH4, CNKSR1, CNKSR2, CNKSR3, CNN1, CNN2, CNN3, CNNM1, CNNM3, CNNM4,
CNOT1, CNOT10, CNOT11, CNOT12, CNOT2, CNOT3, CNOT4, CNOT6, CNOT6L, CNOT7, CNOT8, CNOT9, CNPPD1, CNPY2, CNR1, CNST, CNTD1, CNTLN, CNTN1, CNTN2, CNTN3, CNTN5, CNTN6, CNTNAP3, CNTRL,
CNTROB, COA1, COA4, COA6, COA8, COASY, COBL, COBLL1, COCH, COG1, COG3, COG5, COG7, COG8, COIL, COL11A1, COL11A2, COL14A1, COL15A1, COL16A1, COL17A1, COL18A1, COL21A1, COL22A1, COL23A1,
COL25A1, COL26A1, COL27A1, COL2A1, COL3A1, COL5A1, COL5A2, COL5A3, COL6A6, COL8A2, COL9A1, COL9A3, COLEC10, COLEC12, COLGALT1, COLQ, COMMD2, COMMD4, COMMD6, COMMD7, COMMD9, COMP, COMTD1, COP1, COPA,
COPB1, COPE, COPG1, COPG2, COPRS, COPS2, COPS3, COPS4, COPS5, COPS6, COPS7A, COPS8, COPS9, COPZ1, COPZ2, COQ2, COQ3, COQ4, COQ5, COQ6, COQ7, COQ8A, COQ9, CORIN, CORO1A,
CORO1B, CORO2A, CORO2B, COX10-DT, COX14, COX15, COX17, COX18, COX19, COX20, COX4I1, COX5A, COX5B, COX6A1, COX6B1, COX6C, COX7A1, COX7A2, COX7A2L, COX7B, COX7C, COXFA4, COXFA4L2, COXFA4L3, CP,
CPA2, CPA4, CPA5, CPAMD8, CPD, CPE, CPEB3, CPEB4, CPED1, CPLANE1, CPLANE2, CPLX1, CPM, CPN2, CPNE1, CPNE2, CPNE3, CPNE4, CPNE5, CPNE7, CPNE9, CPOX, CPPED1, CPS1, CPSF1,
CPSF2, CPSF3, CPSF4L, CPSF6, CPSF7, CPT1C, CPTP, CPVL, CPXM2, CPZ, CR1, CRABP2, CRACD, CRACDL, CRACR2A, CRACR2B, CRADD, CRAMP1, CRAT, CRB2, CRB3, CRBN, CRCP, CREB3L1, CREB3L2,
CREB3L4, CREB5, CREBBP, CREBRF, CREBZF, CRELD1, CRELD2, CREM, CRHBP, CRIM1, CRIM1-DT, CRIP1, CRIP2, CRIP3, CRISP3, CRISPLD1, CRK, CRKL, CRLF1, CRLS1, CRMP1, CRNDE, CRNKL1, CRNN, CROCC,
CRP, CRPPA, CRTAC1, CRTAM, CRTAP, CRTC1, CRTC2, CRTC3, CRY1, CRYAA, CRYBG2, CRYBG3, CRYL1, CRYZ, CRYZL1, CS, CSAD, CSE1L, CSF1, CSF1R, CSF2RA, CSGALNACT2, CSK, CSMD1, CSMD2,
CSMD3, CSNK1A1, CSNK1D, CSNK1G1, CSNK1G2, CSNK1G3, CSNK2A1, CSNK2A2, CSNK2B, CSPG4, CSPG5, CSPP1, CSRNP1, CSRNP2, CSRNP3, CSRP1, CSRP2, CST3, CST7, CSTA, CSTB, CSTF1, CSTF3, CSTL1, CSTPP1,
CT45A5, CTBP1, CTBP1-DT, CTBP2, CTC1, CTCF, CTCFL, CTDNEP1, CTDP1, CTDSP1, CTDSP2, CTDSPL2, CTF1, CTHRC1, CTIF, CTNNA1, CTNNAL1, CTNNB1, CTNNBIP1, CTNNBL1, CTNND2, CTNS, CTPS2, CTR9, CTRL,
CTSA, CTSB, CTSC, CTSE, CTSF, CTSH, CTSK, CTSL, CTSO, CTSS, CTSW, CTSZ, CTTN, CTTNBP2, CTTNBP2NL, CTU2, CUEDC2, CUL1, CUL2, CUL4A, CUL4B, CUL5, CUL7, CUL9, CUTA,
CUTC, CUX1, CUX2, CWC22, CWC25, CWC27, CWF19L1, CWF19L2, CXADR, CXCL12, CXCL13, CXCL14, CXCL16, CXCL2, CXCL5, CXCL6, CXCL8, CXCR4, CXorf38, CXorf58, CXorf65, CXXC1, CXXC4, CXXC5, CYB561A3,
CYB5A, CYB5B, CYB5D2, CYB5R1, CYB5R3, CYBA, CYBC1, CYBRD1, CYC1, CYCS, CYFIP1, CYFIP2, CYP11A1, CYP17A1, CYP19A1, CYP1A2, CYP1B1, CYP20A1, CYP24A1, CYP26A1, CYP27A1, CYP27C1, CYP2A6, CYP2C18, CYP2D6,
CYP2E1, CYP2S1, CYP39A1, CYP3A4, CYP46A1, CYP4A11, CYP4B1, CYP4F11, CYP4F12, CYP4F2, CYP4F3, CYP4F8, CYP4V2, CYP4X1, CYP4Z1, CYP51A1, CYREN, CYRIA, CYRIB, CYS1, CYTH1, CYTH2, CYTH3, CYTIP, CZIB,
D2HGDH, DAAM1, DAAM2, DAB2, DAB2IP, DACH2, DACT2, DAD1, DAG1, DAGLA, DAGLB, DALRD3, DANCR, DAP3, DAPK1, DAPK2, DAPK3, DAPL1, DARS1, DAXX, DAZAP1, DAZAP2, DBF4, DBF4B, DBI,
DBN1, DBNL, DBP, DBR1, DBT, DCAF1, DCAF10, DCAF11, DCAF13, DCAF15, DCAF16, DCAF17, DCAF4, DCAF5, DCAF6, DCAF7, DCAF8, DCAKD, DCBLD1, DCBLD2, DCC, DCDC1, DCDC2, DCHS1, DCHS2,
DCK, DCLK2, DCLK3, DCLRE1A, DCLRE1C, DCN, DCP1A, DCP1B, DCP2, DCST1, DCST2, DCT, DCTD, DCTN2, DCTN3, DCTN4, DCTN5, DCUN1D1, DCUN1D3, DCUN1D4, DCUN1D5, DCXR, DDAH2, DDB1, DDB2,
DDC, DDHD1, DDHD2, DDI2, DDIAS, DDIT3, DDIT4, DDIT4L, DDOST, DDR1, DDR2, DDRGK1, DDX1, DDX10, DDX12B, DDX17, DDX18, DDX19A, DDX19A-DT, DDX20, DDX21, DDX23, DDX24, DDX25, DDX27,
DDX31, DDX39A, DDX3X, DDX4, DDX41, DDX42, DDX46, DDX47, DDX49, DDX5, DDX50, DDX51, DDX52, DDX54, DDX55, DDX59, DDX6, DDX60, DDX60L, DEAF1, DECR1, DECR2, DEDD2, DEF8, DEFB1,
DEGS1, DEGS2, DEK, DELE1, DELEC1, DENND11, DENND1A, DENND1B, DENND1C, DENND2A, DENND2B, DENND2C, DENND2D, DENND3, DENND4A, DENND4B, DENND4C, DENND5A, DENND5B, DENND6B, DEPTOR, DERA, DERL1, DERL2, DERL3,
DES, DESI1, DEUP1, DFFA, DGAT1, DGAT2L6, DGCR2, DGCR6, DGCR6L, DGKA, DGKB, DGKD, DGKE, DGKG, DGKH, DGKI, DGKK, DGKQ, DGKZ, DGLUCY, DGUOK, DHCR24, DHCR7, DHDDS, DHDH,
DHFR, DHFR2, DHPS, DHRS11, DHRS13, DHRS2, DHRS4, DHRS4-AS1, DHRS4L2, DHRS7, DHRSX, DHTKD1, DHX15, DHX16, DHX29, DHX30, DHX32, DHX33, DHX34, DHX35, DHX36, DHX37, DHX38, DHX40, DHX57,
DHX58, DHX8, DHX9, DIABLO, DIAPH1, DIAPH2, DIAPH3, DICER1-AS1, DIDO1, DIMT1, DIO1, DIP2A, DIP2B, DIP2C, DIPK1B, DIPK1C, DIPK2A, DIPK2B, DIRC3, DIS3, DIS3L, DISP2, DISP3, DIXDC1, DKC1,
DKKL1, DLEC1, DLG1, DLG2, DLG3, DLG4, DLG5, DLGAP1, DLGAP2, DLGAP3, DLGAP4, DLGAP5, DLK1, DLK2, DLL1, DLL3, DLST, DLX2, DLX3, DLX5, DMAC2, DMAP1, DMBT1, DMBX1, DMC1,
DMGDH, DMKN, DMPK, DMRT2, DMRTA1, DMTF1, DMTN, DMWD, DMXL1, DMXL2, DNA2, DNAAF10, DNAAF11, DNAAF19, DNAAF5, DNAAF8, DNAAF9, DNAH1, DNAH10, DNAH12, DNAH14, DNAH17, DNAH2, DNAH3, DNAH5,
DNAH6, DNAH7, DNAH8, DNAH9, DNAI4, DNAI7, DNAJA1, DNAJA2, DNAJA3, DNAJA4, DNAJB11, DNAJB12, DNAJB13, DNAJB4, DNAJB6, DNAJC1, DNAJC10, DNAJC11, DNAJC14, DNAJC15, DNAJC16, DNAJC18, DNAJC19, DNAJC21, DNAJC22,
DNAJC24, DNAJC27, DNAJC28, DNAJC4, DNAJC5, DNAJC6, DNAJC7, DNAJC8, DNAJC9, DNAJC9-AS1, DNAL1, DNALI1, DNASE1, DNASE1L1, DNASE1L3, DND1, DNM1, DNM1L, DNM2, DNM3, DNMT3A, DNMT3B, DNPEP, DNPH1, DNTTIP1,
DNTTIP2, DOCK1, DOCK10, DOCK2, DOCK3, DOCK4, DOCK5, DOCK6, DOCK7, DOCK9, DOHH, DOK1, DOK2, DOK3, DOK4, DOK5, DOK6, DOK7, DOLPP1, DONSON, DOP1A, DOP1B, DORIP1, DOT1L, DPAGT1,
DPCD, DPF1, DPF2, DPF3, DPH1, DPH2, DPH5, DPH6, DPH6-DT, DPH7, DPM2, DPP10, DPP3, DPP4, DPP6, DPP7, DPP8, DPP9, DPY19L1, DPY19L2, DPY19L3, DPY19L4, DPYSL2, DPYSL4, DQX1,
DRAM1, DRAM2, DRAP1, DRAXIN, DRC1, DRC10, DRC11, DRC12, DRC2, DRC3, DRC7, DRC8, DRC9, DRD2, DRG2, DROSHA, DSC2, DSC3, DSCR9, DSEL, DSN1, DSTN, DSTYK, DTD1, DTL,
DTNA, DTNB, DTNBP1, DTWD2, DTX1, DTX2, DTX3L, DTX4, DUBR, DUOX1, DUOXA1, DUS1L, DUS3L, DUSP10, DUSP11, DUSP14, DUSP16, DUSP19, DUSP22, DUSP23, DUSP4, DUSP5, DUSP7, DUT, DVL1,
DVL2, DVL3, DYDC2, DYM, DYNC1H1, DYNC1I1, DYNC1I2, DYNC1LI1, DYNC1LI2, DYNC2I1, DYNLRB1, DYNLT1, DYNLT2B, DYNLT3, DYRK1A, DYRK1B, DYRK2, DYRK3, DYRK4, DZANK1, DZIP1, DZIP1L, DZIP3, E2F2, E2F3,
E2F4, E2F5, E2F6, E2F7, E4F1, EAF1, EAPP, EARS2, EBAG9, EBF1, EBF2, EBF3, EBF4, EBI3, EBNA1BP2, EBPL, ECD, ECE1, ECEL1, ECH1, ECHDC2, ECHDC3, ECHS1, ECI1, ECM1,
ECPAS, ECSIT, ECT2, EDC3, EDC4, EDEM1, EDEM3, EDF1, EDIL3, EDN2, EDNRA, EED, EEF1A1, EEF1A2, EEF1AKMT2, EEF1AKMT3, EEF1B2, EEF1D, EEF1G, EEF2, EEF2K, EEF2KMT, EEPD1, EFCAB10, EFCAB11,
EFCAB12, EFCAB13, EFCAB14, EFCAB5, EFCAB6, EFCAB6-AS1, EFCAB9, EFCC1, EFEMP1, EFHB, EFHC1, EFHC2, EFHD1, EFHD2, EFL1, EFNA1, EFNA5, EFNB1, EFR3A, EFR3B, EFS, EFTUD2, EGFL6, EGFL7, EGFLAM,
EGFR, EGR1, EHBP1, EHBP1L1, EHD1, EHD3, EHF, EHMT1, EHMT2, EIF1AD, EIF1AX, EIF2A, EIF2AK1, EIF2AK2, EIF2AK3, EIF2AK4, EIF2B1, EIF2B3, EIF2B4, EIF2B5, EIF2D, EIF2S2, EIF2S3, EIF3A, EIF3B,
EIF3D, EIF3E, EIF3F, EIF3G, EIF3H, EIF3I, EIF3J, EIF3K, EIF3L, EIF3M, EIF4A2, EIF4A3, EIF4B, EIF4E1B, EIF4E2, EIF4E3, EIF4EBP1, EIF4EBP2, EIF4ENIF1, EIF4G1, EIF4G2, EIF4G3, EIF4H, EIF5, EIF5A,
EIF5A2, EIF5B, EIF6, ELAPOR1, ELAPOR2, ELAVL1, ELF1, ELF2, ELF3, ELF4, ELFN1, ELFN2, ELK1, ELK3, ELK4, ELL, ELL2, ELMO1, ELMO2, ELMO3, ELMOD2, ELMOD3, ELN, ELOA, ELOB,
ELOC, ELOF1, ELOVL1, ELOVL2, ELOVL3, ELOVL4, ELOVL5, ELOVL7, ELP1, ELP2, ELP3, ELP4, ELP5, ELP6, EMC1, EMC10, EMC2, EMC3, EMC4, EMC7, EMC8, EMC9, EMD, EME1, EME2,
EMG1, EMID1, EMILIN2, EML1, EML2, EML3, EML4, EML5, EML6, EMP1, EMP2, EMP3, EMSY, EMX2OS, EN2, ENAH, ENC1, ENDOD1, ENDOV, ENGASE, ENHO, ENKD1, ENO1, ENO2, ENO3,
ENOPH1, ENOSF1, ENOX1, ENOX2, ENPP1, ENPP2, ENPP3, ENPP4, ENPP5, ENSA, ENTPD2, ENTPD3, ENTPD4, ENTPD5, ENTPD6, ENTPD7, ENTPD8, ENTR1, ENTREP1, ENTREP2, ENTREP3, ENY2, EOLA1, EOLA1-DT, EOLA2,
EOLA2-DT, EOMES, EP300, EP400, EPAS1, EPB41, EPB41L1, EPB41L2, EPB41L4A, EPB41L5, EPC1, EPC2, EPCAM, EPG5, EPHA1, EPHA10, EPHA2, EPHA4, EPHA5, EPHA6, EPHA7, EPHA8, EPHB1, EPHB2, EPHB3,
EPHB6, EPHX1, EPHX2, EPHX3, EPHX4, EPN1, EPN2, EPOR, EPRS1, EPS15, EPS15L1, EPS8L1, EPS8L2, EPSTI1, EPX, ERAP1, ERBB2, ERBB3, ERBB4, ERBIN, ERC1, ERCC1, ERCC3, ERCC6L2-AS1, ERG,
ERG28, ERGIC1, ERGIC2, ERGIC3, ERI1, ERICH1, ERICH3, ERICH6, ERLIN1, ERLIN2, ERMAP, ERMP1, ERN1, ERN2, ERO1A, ERO1B, ERP44, ERVK13-1, ESCO1, ESCO2, ESD, ESF1, ESPL1, ESPNL, ESRP1,
ESRP2, ESRRA, ESRRB, ESRRG, ESYT1, ESYT2, ESYT3, ETAA1, ETF1, ETFA, ETFBKMT, ETFDH, ETHE1, ETNK1, ETNK2, ETS1, ETV1, ETV3, ETV4, ETV5, ETV6, ETV7, EVA1A, EVC, EVC2,
EVI5L, EVL, EVPL, EWSR1, EXD3, EXOC1, EXOC2, EXOC3, EXOC3L1, EXOC3L2, EXOC3L4, EXOC4, EXOC5, EXOC6, EXOC6B, EXOC7, EXOG, EXOSC1, EXOSC10, EXOSC2, EXOSC3, EXOSC7, EXOSC8, EXOSC9, EXPH5,
EXT1, EXTL1, EXTL3, EYA1, EYA2, EYA3, EZH1, EZR, F11R, F13A1, F2RL3, F3, F7, F8, FA2H, FAABTP, FAAH, FAAH2, FAAP100, FAAP20, FABP2, FADD, FADS1, FADS2, FADS3,
FAF1, FAF2, FAHD2A, FAHD2B, FAIM, FAIM2, FAM107A, FAM110B, FAM114A1, FAM114A2, FAM117A, FAM117B, FAM120A, FAM120AOS, FAM120B, FAM120C, FAM124A, FAM131A, FAM135A, FAM13B, FAM13C, FAM149B1, FAM151B, FAM161A, FAM162A,
FAM168A, FAM168B, FAM169A, FAM171A1, FAM171A2, FAM171B, FAM174A, FAM174B, FAM177A1, FAM180A, FAM180B, FAM181A, FAM184A, FAM185A, FAM186A, FAM186B, FAM193A, FAM193B, FAM194C, FAM204A, FAM20A, FAM20B, FAM20C, FAM216A, FAM217B,
FAM219A, FAM219B, FAM221A, FAM222B, FAM227A, FAM227B, FAM228B, FAM229B, FAM234A, FAM234B, FAM241B, FAM3A, FAM3B, FAM3C, FAM50A, FAM53A, FAM53B, FAM53C, FAM66C, FAM66D, FAM78A, FAM81A, FAM81B, FAM86B2-DT, FAM87B,
FAM89B, FAM8A1, FAM90A1, FAM91A1, FAM95A, FAM95C, FAM9C, FANCB, FANCD2, FANCE, FANCG, FANCI, FANCL, FANCM, FANK1, FAP, FAR1, FAR2, FAR2P4, FARP1, FARP2, FARSA, FARSB, FASLG, FASN,
FASTK, FASTKD1, FASTKD2, FASTKD4, FAT3, FAT4, FATE1, FAU, FAXC, FAXDC2, FBF1, FBH1, FBL, FBLIM1, FBLN1, FBLN2, FBN1, FBRSL1, FBXL12, FBXL13, FBXL16, FBXL17, FBXL18, FBXL19, FBXL2,
FBXL20, FBXL3, FBXL4, FBXL5, FBXL6, FBXL7, FBXL8, FBXO10, FBXO11, FBXO15, FBXO16, FBXO17, FBXO2, FBXO21, FBXO22, FBXO27, FBXO28, FBXO3, FBXO31, FBXO32, FBXO36, FBXO38, FBXO39, FBXO4, FBXO41,
FBXO43, FBXO44, FBXO46, FBXO48, FBXO7, FBXO8, FBXO9, FBXW10B, FBXW11, FBXW12, FBXW2, FBXW4, FBXW5, FBXW7, FBXW8, FBXW9, FCAR, FCER2, FCF1, FCGBP, FCGR2A, FCGR2B, FCGR3A, FCGRT, FCHO1,
FCHO2, FCHSD1, FCHSD2, FCMR, FCN1, FCN3, FCRL6, FCRLA, FCSK, FDCSP, FDFT1, FDPS, FDX1, FECH, FEM1C, FEN1, FER, FER1L5, FERMT1, FERMT2, FERMT3, FERRY3, FES, FEZ1, FEZ2,
FFAR4, FGD1, FGD2, FGD3, FGD4, FGD5, FGD5-AS1, FGD6, FGF1, FGF11, FGF12, FGF18, FGFBP2, FGFR1, FGFR1OP2, FGFR2, FGFR3, FGFR4, FGFRL1, FGGY, FGR, FHAD1, FHDC1, FHIP1B, FHIP2A,
FHIP2B, FHL2, FHL3, FHOD1, FIBCD1, FIBP, FICD, FIG4, FIGLA, FIGNL1, FIGNL2, FILIP1, FIP1L1, FIRRM, FIS1, FIZ1, FKBP10, FKBP11, FKBP15, FKBP1B, FKBP3, FKBP5, FKBP7, FKBP8, FKBPL,
FKRP, FKTN, FLCN, FLI1, FLII, FLJ36000, FLJ40194, FLNA, FLNC, FLOT1, FLOT2, FLT1, FLT3, FLT3LG, FLVCR1, FLVCR2, FLYWCH1, FLYWCH2, FMNL1, FMNL2, FMNL3, FMO1, FN3K, FN3KRP, FNBP1,
FNBP1L, FNBP4, FNDC1, FNDC3A, FNDC3B, FNDC4, FNDC5, FNIP1, FNIP2, FNTA, FOCAD, FOLR2, FOLR3, FOS, FOSB, FOSL1, FOXA2, FOXA3, FOXF1, FOXH1, FOXJ2, FOXJ3, FOXK1, FOXK2, FOXL2NB,
FOXM1, FOXN1, FOXN2, FOXN3, FOXO1, FOXO3, FOXP1, FOXP4, FOXRED1, FOXRED2, FPGS, FPR1, FRA10AC1, FREY1, FRG1, FRK, FRMD3, FRMD4A, FRMD4B, FRMD5, FRMD8, FRMPD1, FRRS1, FRS2, FRY,
FRYL, FSAF1, FSCN3, FSD1, FSD2, FSHR, FSIP1, FSIP2, FST, FSTL3, FSTL4, FSTL5, FTCD, FTL, FTO, FTSJ1, FTSJ3, FUBP1, FUBP3, FUCA1, FUCA2, FUNDC1, FUNDC2, FURIN, FUS,
FUT1, FUT2, FUT3, FUZ, FXN, FXR1, FXYD1, FXYD3, FXYD4, FXYD5, FXYD7, FYB2, FYCO1, FYN, FYRD1, FYTTD1, FZD10-AS1, FZD3, FZD4, FZD6, FZR1, G3BP1, G3BP2, G6PD, GAB1,
GAB4, GABARAP, GABARAPL1, GABARAPL2, GABBR1, GABBR2, GABPA, GABPB1, GABPB2, GABRB2, GABRD, GABRE, GABRG2, GABRP, GABRR2, GADD45G, GADD45GIP1, GAGE1, GAK, GAL, GAL3ST1, GAL3ST3, GAL3ST4, GALC, GALE,
GALK1, GALK2, GALNT1, GALNT11, GALNT12, GALNT15, GALNT16, GALNT2, GALNT3, GALNT5, GALNT6, GALNT7, GALNT8, GALNT9, GALNTL6, GALP, GALT, GAMT, GANC, GAPDH, GAPT, GAPVD1, GAR1, GAREM1, GAREM2,
GARIN1B, GARIN5A, GARRE1, GARS1-DT, GART, GAS2, GAS2L1, GAS2L3, GAS5, GAS6, GAS6-DT, GAS7, GASK1A, GATA2, GATA3, GATA5, GATA6, GATA6-AS1, GATAD1, GATAD2A, GATAD2B, GATB, GATC, GATD1, GATD3,
GATM, GBA1, GBA2, GBA3, GBE1, GBF1, GBGT1, GBP1, GBP2, GBP3, GBP4, GBP6, GBP7, GCA, GCAT, GCC2, GCDH, GCFC2, GCGR, GCHFR, GCLC, GCN1, GCNA, GCNT1, GCNT3,
GCSH, GDAP1, GDAP1L1, GDAP2, GDF5, GDF6, GDI2, GDNF, GDNF-AS1, GDPD1, GDPD3, GDPD5, GEM, GEMIN2, GEMIN4, GEMIN5, GEMIN6, GEMIN8, GEN1, GET3, GET4, GFAP, GFI1, GFM1, GFOD1,
GFOD2, GFPT1, GFPT2, GFRA1, GFUS, GGA1, GGA2, GGA3, GGACT, GGCX, GGN, GGNBP2, GGPS1, GGT7, GGTA1, GHITM, GHR, GHRLOS, GID8, GIGYF1, GIGYF2, GIMAP8, GIN1, GINM1, GINS1,
GINS2, GIPC1, GIPR, GIT1, GIT2, GJA3, GJA5, GJB7, GJC1, GJC2, GK, GK5, GKAP1, GLB1, GLB1L2, GLCE, GLDN, GLE1, GLG1, GLI1, GLI2, GLI3, GLI4, GLIS1, GLIS3,
GLMN, GLMP, GLO1, GLOD4, GLP1R, GLP2R, GLRA2, GLRX2, GLRX3, GLS, GLT8D1, GLT8D2, GLTP, GLTPD2, GLUL, GLYATL2, GLYCTK, GLYR1, GM2A, GMCL1, GMDS, GMEB1, GMEB2, GMFB, GMFG,
GMIP, GMNN, GMPPB, GMPR, GMPS, GNA12, GNA14, GNAI1, GNAI2, GNAI3, GNAL, GNAO1, GNAQ, GNAS, GNAT1, GNAT2, GNB1, GNB1L, GNB2, GNB3, GNB4, GNB5, GNE, GNG12, GNG12-AS1,
GNG2, GNG4, GNG5, GNG7, GNL2, GNL3, GNL3L, GNLY, GNPAT, GNPDA1, GNPDA2, GNPNAT1, GNPTAB, GNPTG, GNRH1, GNRHR, GNS, GOLGA2, GOLGA3, GOLGA4, GOLGA5, GOLGA7, GOLGA8A, GOLGA8B, GOLGB1,
GOLIM4, GOLM1, GOLM2, GOLPH3, GOLPH3L, GOLT1A, GOLT1B, GON4L, GOPC, GORAB, GORASP1, GORASP2, GOSR1, GOT1, GOT1L1, GOT2, GP5, GP6, GPAA1, GPAM, GPANK1, GPAT2, GPAT3, GPAT4, GPATCH1,
GPATCH11, GPATCH2L, GPATCH4, GPBP1, GPBP1L1, GPC1, GPC3, GPC4, GPC5, GPC6, GPCPD1, GPD1, GPD1L, GPD2, GPHA2, GPHN, GPI, GPKOW, GPLD1, GPM6A, GPM6B, GPN1, GPN2, GPNMB, GPR107,
GPR108, GPR12, GPR132, GPR137, GPR137B, GPR137C, GPR143, GPR153, GPR155, GPR156, GPR157, GPR15LG, GPR161, GPR173, GPR180, GPR19, GPR20, GPR3, GPR35, GPR37, GPR55, GPR63, GPR65, GPR88, GPRC5A,
GPRC5B, GPRC5C, GPRC6A, GPRIN2, GPS1, GPS2, GPSM1, GPSM2, GPSM3, GPT, GPX3, GPX4, GPX7, GRAMD1A, GRAMD1B, GRAMD2A, GRAMD2B, GRAMD4, GRASLND, GRB10, GRB14, GRB2, GRB7, GREB1, GREB1L,
GRHL1, GRHL3, GRHPR, GRIA2, GRIA4, GRID2, GRID2IP, GRIK2, GRIK3, GRIK5, GRIN2A, GRIN2B, GRIN2C, GRIN2D, GRIN3A, GRIN3B, GRIP1, GRIPAP1, GRK2, GRK3, GRK4, GRK5, GRK6, GRM2, GRM3,
GRM4, GRM7, GRN, GRP, GRPEL1, GRSF1, GRTP1, GRWD1, GSAP, GSDMA, GSDMB, GSDMD, GSE1, GSK3A, GSK3B, GSKIP, GSN, GSR, GSS, GSTA4, GSTCD, GSTM1, GSTM3, GSTM4, GSTM5,
GSTO1, GSTO2, GSTP1, GTF2A1, GTF2A2, GTF2B, GTF2E2, GTF2F1, GTF2H1, GTF2H3, GTF2H4, GTF2H5, GTF2I, GTF2IRD1, GTF3A, GTF3C1, GTF3C2, GTF3C3, GTF3C4, GTF3C5, GTF3C6, GTPBP1, GTPBP10, GTPBP2, GTPBP3,
GTPBP4, GTSE1, GUCA1B, GUCD1, GUCY1A1, GUCY1A2, GUCY1B1, GUF1, GUK1, GULP1, GUSB, GXYLT2, GYG1, GYPC, GYS1, GYS2, GZF1, H2AZ1, H2AZ2, H2BC12, H3-3B, H3C4, H6PD, HAAO, HACD1,
HACD3, HACL1, HACL2, HADH, HADHA, HADHB, HAGH, HAGHL, HAGLR, HAPLN4, HAPSTR1, HARS2, HAS1, HAT1, HAUS1, HAUS2, HAUS4, HAUS5, HAUS6, HAUS7, HAUS8, HAVCR1, HAVCR2, HAX1, HBE1,
HBP1, HBQ1, HBS1L, HCFC1, HCG22, HCK, HCLS1, HCN1, HCN2, HCST, HDAC1, HDAC10, HDAC2, HDAC3, HDAC4, HDAC5, HDAC6, HDAC7, HDAC8, HDAC9, HDDC2, HDGF, HDHD2, HDHD5, HDHD5-AS1,
HDLBP, HDX, HEATR1, HEATR3, HEATR5A, HEATR5B, HEATR6, HEATR9, HECTD1, HECTD3, HECTD4, HECW1, HEG1, HELB, HELLS, HELQ, HELZ, HELZ2, HEMK1, HEMK2, HEPACAM2, HEPH, HEPHL1, HERC1, HERC2,
HERC3, HERC4, HERC5, HERC6, HERPUD1, HERPUD2, HES6, HESX1, HEXA, HEXB, HEXD, HEY2, HEYL, HFE, HGD, HGFAC, HGS, HGSNAT, HHAT, HHIP, HHIPL2, HIBADH, HIBCH, HIC1, HIC2,
HID1, HIF1AN, HIF3A, HIGD1A, HIGD1B, HIKESHI, HILPDA, HINFP, HINT2, HIP1, HIP1R, HIPK1, HIPK2, HIPK3, HIPK4, HIVEP1, HIVEP2, HIVEP3, HJURP, HK2, HK3, HKDC1, HLA-A, HLA-B, HLA-C,
HLA-DMA, HLA-DMB, HLA-DOA, HLA-DOB, HLA-DPA1, HLA-DPB1, HLA-DQA1, HLA-DQA2, HLA-DQB1, HLA-DQB2, HLA-DRA, HLA-DRB1, HLA-DRB5, HLA-E, HLA-F, HLA-F-AS1, HLA-G, HLTF, HLX, HM13, HMBOX1, HMBS, HMCN1, HMG20A, HMG20B,
HMGA1, HMGA2, HMGB1, HMGB3, HMGCL, HMGCR, HMGCS2, HMGN1, HMGN3, HMGN5, HMGXB3, HMGXB4, HMOX1, HMOX2, HNF1A, HNF1B, HNMT, HNRNPA1L2, HNRNPA2B1, HNRNPA3, HNRNPAB, HNRNPC, HNRNPD, HNRNPDL, HNRNPF,
HNRNPH3, HNRNPK, HNRNPL, HNRNPM, HNRNPR, HNRNPU, HNRNPUL1, HOATZ, HOMER1, HOMEZ, HOOK1, HOOK2, HOOK3, HOPX, HORMAD1, HOXA1, HOXA13, HOXA3, HOXB-AS3, HOXB2, HOXB9, HOXC4, HOXD-AS2, HOXD11, HP1BP3,
HPCAL1, HPCAL4, HPF1, HPGD, HPN, HPN-AS1, HPR, HPS3, HPS4, HPSE, HPX, HR, HRG, HRH2, HRH4, HROB, HS1BP3, HS2ST1, HS3ST1, HS3ST2, HS6ST2, HS6ST3, HSBP1, HSBP1L1, HSD11B1L,
HSD11B2, HSD17B10, HSD17B12, HSD17B13, HSD17B14, HSD17B6, HSD17B8, HSD3B2, HSDL1, HSDL2, HSF1, HSF2, HSF4, HSP90AA1, HSP90AB1, HSP90B1, HSPA12B, HSPA13, HSPA14, HSPA4, HSPA4L, HSPA5, HSPA8, HSPA9, HSPB1,
HSPB8, HSPBP1, HSPD1, HSPH1, HTATIP2, HTATSF1, HTR2C, HTR3A, HTR5A, HTR6, HTRA1, HTRA2, HTT, HUNK, HUS1, HUWE1, HVCN1, HYAL1, HYDIN, HYKK, HYOU1, IAH1, IARS1, IARS2, IBSP,
IBTK, ICA1, ICA1L, ICAM1, ICAM3, ICAM5, ICE1, ICE2, ICMT, ICMT-DT, ICOS, ICOSLG, ID2, ID3, ID4, IDH1, IDH2, IDH3A, IDH3B, IDH3G, IDNK, IDO1, IDO2, IDS, IDUA,
IER3IP1, IFFO1, IFI16, IFI27, IFI27L1, IFI27L2, IFI30, IFI35, IFI44, IFI44L, IFI6, IFIH1, IFIT5, IFITM1, IFITM2, IFNAR1, IFNGR1, IFNLR1, IFRD1, IFRD2, IFT140, IFT20, IFT25, IFT27, IFT38,
IFT43, IFT46, IFT52, IFT54, IFT56, IFT57, IFT88, IFTAP, IGBP1, IGDCC3, IGDCC4, IGF1R, IGF2-AS, IGF2BP1, IGF2BP2, IGF2BP3, IGF2R, IGFALS, IGFBP3, IGFBP5, IGFBP7, IGFBPL1, IGFN1, IGHMBP2, IGLON5,
IGSF1, IGSF10, IGSF11, IGSF21, IGSF23, IGSF3, IGSF8, IGSF9, IGSF9B, IHO1, IK, IKBKE, IKZF1, IKZF2, IKZF3, IKZF4, IKZF5, IL10, IL10RA, IL11, IL11RA, IL12RB2, IL13RA1, IL15, IL15RA,
IL16, IL17B, IL17D, IL17RA, IL17RB, IL17RC, IL17RD, IL17RE, IL18BP, IL18R1, IL1B, IL1R2, IL1RAP, IL1RAPL2, IL1RN, IL20RA, IL22RA2, IL24, IL27RA, IL2RA, IL2RB, IL2RG, IL32, IL33, IL34,
IL36R, IL3RA, IL4, IL4R, IL5RA, IL6R, IL6ST, IL7, ILDR1, ILF2, ILF3, ILKAP, IMMP1L, IMMP2L, IMMT, IMP4, IMPA1, IMPA2, IMPACT, IMPDH1, IMPDH2, IMPG1, IMPG2, INAVA, INCENP,
INF2, ING1, ING4, ING5, INHBB, INIP, INKA2, INO80, INO80C, INO80E, INPP1, INPP4A, INPP4B, INPP5A, INPP5B, INPP5E, INPP5F, INPP5J, INPP5K, INPPL1, INSC, INSIG2, INSR, INTS1, INTS10,
INTS11, INTS12, INTS13, INTS14, INTS15, INTS2, INTS3, INTS4, INTS6, INTS6-AS1, INTS6L, INTS7, INTS8, INTS9, INTU, IP6K1, IP6K2, IP6K3, IPCEF1, IPMK, IPO11, IPO13, IPO4, IPO5, IPO7,
IPO8, IPO9, IPPK, IQANK1, IQCB1, IQCC, IQCE, IQCH, IQCH-AS1, IQCK, IQCN, IQGAP1, IQGAP2, IQGAP3, IQSEC1, IQSEC2, IQSEC3, IRAG1, IRAG1-AS1, IRAG2, IRAK1, IRAK2, IRAK3, IRAK4, IREB2,
IRF1, IRF2BP2, IRF3, IRF5, IRF7, IRF9, IRS2, IRX1, ISG20, ISOC1, ISOC2, IST1, ISYNA1, ITCH, ITFG1, ITFG2, ITGA1, ITGA11, ITGA2, ITGA2B, ITGA4, ITGA7, ITGA9, ITGAD, ITGAE,
ITGAL, ITGAM, ITGAV, ITGAX, ITGB1, ITGB1BP1, ITGB1BP2, ITGB2, ITGB3, ITGB3BP, ITGB5, ITGB6, ITGB7, ITGB8, ITGBL1, ITIH3, ITIH4, ITIH5, ITIH6, ITK, ITLN1, ITM2A, ITM2B, ITM2C, ITPA,
ITPK1, ITPKB, ITPKC, ITPR2, ITPR3, ITPRID2, ITSN1, IVD, IVNS1ABP, IWS1, IZUMO1, JAG1, JAG2, JAK1, JAKMIP1, JAKMIP2, JAKMIP3, JAM2, JARID2, JAZF1, JCAD, JDP2, JHY, JMJD1C, JMJD6,
JMJD8, JMY, JOSD1, JOSD2, JPH1, JPH3, JPT1, JPX, JRK, JRKL, JTB, JUP, KALRN, KANK2, KANK4, KANSL1, KANSL1L, KANSL2, KANSL3, KAT14, KAT2A, KAT2B, KAT5, KAT6A, KAT6B,
KAT7, KAT8, KATNA1, KATNAL1, KATNAL2, KATNB1, KATNBL1, KATNIP, KAZN, KBTBD11, KBTBD12, KBTBD2, KBTBD3, KC6, KCMF1, KCNAB1, KCNAB3, KCNC3, KCNC4, KCND2, KCNE3, KCNE4, KCNG1, KCNH1, KCNH4,
KCNH6, KCNH8, KCNIP1, KCNIP2, KCNIP2-AS1, KCNIP3, KCNJ11, KCNJ15, KCNJ3, KCNMB3, KCNN1, KCNN4, KCNQ1, KCNQ3, KCNQ5, KCNS1, KCNS3, KCNT2, KCNV1, KCNV2, KCP, KCTD10, KCTD15, KCTD17, KCTD19,
KCTD2, KCTD21-AS1, KCTD3, KCTD5, KCTD9, KDELR1, KDELR2, KDF1, KDM1A, KDM1B, KDM2A, KDM2B, KDM3A, KDM3B, KDM4A, KDM4A-AS1, KDM4B, KDM4C, KDM5A, KDM5B, KDM5C, KDM6A, KDM6B, KDM8, KDR,
KDSR, KEAP1, KEL, KERA, KHDC4, KHDRBS1, KHDRBS2, KHDRBS3, KHK, KHNYN, KHSRP, KIAA0232, KIAA0319, KIAA0319L, KIAA0513, KIAA0753, KIAA0825, KIAA0930, KIAA1143, KIAA1191, KIAA1210, KIAA1217, KIAA1328, KIAA1549, KIAA1549L,
KIAA1671, KIAA2013, KICS2, KIDINS220, KIF11, KIF13A, KIF13B, KIF14, KIF15, KIF16B, KIF17, KIF18A, KIF18B, KIF1A, KIF1B, KIF20B, KIF21A, KIF21B, KIF22, KIF23, KIF24, KIF25, KIF25-AS1, KIF27, KIF2A,
KIF2C, KIF3A, KIF3B, KIF3C, KIF4A, KIF5A, KIF5B, KIF5C, KIF6, KIF9, KIFAP3, KIFBP, KIFC1, KIFC2, KIFC3, KIN, KIRREL1, KIRREL2, KIRREL3, KIT, KITLG, KIZ, KL, KLC2, KLC3,
KLC4, KLF10, KLF11, KLF12, KLF13, KLF15, KLF16, KLF2, KLF5, KLF6, KLF7, KLF8, KLHDC2, KLHDC4, KLHDC8A, KLHDC8B, KLHDC9, KLHL12, KLHL13, KLHL14, KLHL17, KLHL18, KLHL2, KLHL20, KLHL21,
KLHL24, KLHL25, KLHL26, KLHL27, KLHL28, KLHL3, KLHL30, KLHL31, KLHL35, KLHL36, KLHL41, KLHL42, KLHL5, KLHL6, KLHL7, KLHL8, KLK1, KLK10, KLK11, KLK12, KLK3, KLK5, KLK6, KLK7, KLK8,
KLK9, KLKB1, KLRC1, KLRD1, KLRG1, KLRG2, KMO, KMT2B, KMT2C, KMT5A, KNDC1, KNL1, KNOP1, KNSTRN, KNTC1, KPNA1, KPNA2, KPNA3, KPNA4, KPNA5, KPNA6, KPNB1, KPTN, KRABD1, KRABD3,
KRABD4, KRAS, KRCC1, KREMEN1, KREMEN2, KRI1, KRIT1, KRR1, KRT10, KRT13, KRT14, KRT15, KRT16, KRT17, KRT18, KRT19, KRT23, KRT27, KRT4, KRT5, KRT6A, KRT6B, KRT7, KRT72, KRT78,
KRT79, KRT8, KRT80, KRT86, KRT9, KRTCAP2, KRTCAP3, KSR1, KSR2, KTN1, KXD1, KYNU, L1TD1, L2HGDH, L3MBTL1, L3MBTL3, LAD1, LAGE3, LAIR1, LAMA1, LAMA3, LAMA4, LAMB1, LAMB3, LAMC1,
LAMC2, LAMC3, LAMP1, LAMP2, LAMP3, LAMP5, LAMTOR3, LAMTOR5, LAMTOR5-AS1, LANCL2, LAP3, LAPTM4A, LAPTM4B, LAPTM5, LARGE1, LARGE2, LARP1, LARP1B, LARP4, LARP4B, LARP6, LARS2, LAS1L, LASP1, LAT,
LAT2, LATS1, LAX1, LAYN, LBH, LBHD1, LCAT, LCK, LCLAT1, LCN1, LCN10, LCN12, LCN2, LCOR, LCORL, LCP1, LDAH, LDB1, LDHA, LDHAL6A, LDHB, LDHC, LDHD, LDLR, LDLRAD1,
LDLRAD3, LDLRAD4, LECT2, LEF1, LEKR1, LEMD2, LEMD3, LENG1, LENG8, LEO1, LEPR, LEPROTL1, LETM1, LETMD1, LFNG, LGALS1, LGALS14, LGALS2, LGALS3, LGALS3BP, LGALS8, LGALS9, LGMN, LGR4, LGR5,
LGR6, LGSN, LHFPL2, LHFPL6, LHPP, LHX1, LHX3, LHX6, LIF, LIFR, LIFR-AS1, LILRA5, LILRA6, LILRB1, LILRB2, LILRB3, LILRB4, LILRB5, LIMA1, LIMCH1, LIMD1, LIMD2, LIME1, LIMK1, LIMK2,
LIMS1, LIMS2, LIN28A, LIN37, LIN54, LIN7C, LIN9, LINC00029, LINC00102, LINC00111, LINC00113, LINC00173, LINC00174, LINC00184, LINC00205, LINC00265, LINC00303, LINC00310, LINC00316, LINC00323, LINC00426, LINC00452, LINC00466, LINC00467, LINC00470,
LINC00471, LINC00472, LINC00474, LINC00482, LINC00511, LINC00518, LINC00534, LINC00539, LINC00578, LINC00581, LINC00588, LINC00598, LINC00607, LINC00620, LINC00624, LINC00635, LINC00636, LINC00642, LINC00648, LINC00649, LINC00654, LINC00658, LINC00662, LINC00663, LINC00664,
LINC00665, LINC00668, LINC00671, LINC00673, LINC00689, LINC00842, LINC00858, LINC00861, LINC00898, LINC00899, LINC00908, LINC00910, LINC00923, LINC00928, LINC00930, LINC00937, LINC00939, LINC00941, LINC00951, LINC00954, LINC00958, LINC00963, LINC00964, LINC00987, LINC00989,
LINC01446, LINC01530, LINC01532, LINC01547, LINC01551, LINC01553, LINC01558, LINC01559, LINC01565, LINC01588, LINC01590, LINC01599, LINC02102, LINC02111, LINC02139, LINC02203, LINC02256, LINC02324, LINC02381, LINC02447, LINC02593, LINC02693, LINC02694, LINC02909, LINC02981,
LINC03006, LINC03041, LINC03124, LINC03163, LINC03219, LINGO1, LINGO2, LINS1, LIPA, LIPC, LIPE-AS1, LIPH, LIPK, LIPT1, LITAF, LLGL1, LLGL2, LLPH, LMAN1L, LMAN2, LMAN2L, LMBR1, LMBR1L, LMBRD1, LMBRD2

Disease: ovarian serous cystadenocarcinoma
An ovary serous adenocarcinoma that has material basis in glandular epithelium, in which cystic accumulations of retained secretions are formed.
Identifier: DOID:5746
Parent terms: is a ovarian cystadenocarcinoma; is a ovary serous adenocarcinoma; is a Serous Cystadenoma
